Relations of Homo sapiens PRDX5 in curated interaction databases, through Pathway Commons

PRDX5 interacts with AAR2 (BioGRID) [PMID 28515276]; ACAA1 (BioGRID) [PMID 31536960]; ACAA2 (BioGRID) [PMID 31536960]; ACAT1 (BioGRID) [PMID 31536960]; ACO2 (BioGRID) [PMID 27684187]; ADSS2 (BioGRID) [PMID 27684187]; AGR2 (BioGRID) [PMID 30575818]; AIFM1 (BioGRID) [PMID 31536960]; AK2 (BioGRID) [PMID 31536960]; AK3 (BioGRID) [PMID 31536960]; AK4 (BioGRID) [PMID 31536960]; ALDH7A1 (BioGRID) [PMID 26344197]; ALDOC (BioGRID) [PMID 26344197]; ANAPC15 (IntAct/BioGRID) [PMID 26496610]; ANLN (BioGRID) [PMID 31586073]; APP (BioGRID) [PMID 21832049]; ARHGAP31 (BioGRID) [PMID 32203420]; ARHGEF6 (IntAct/BioGRID) [PMID 32203420]; ATF2 (IntAct/BioGRID) [PMID 22304920]; BABAM1 (IntAct/BioGRID) [PMID 19615732]; BAG1 (BioGRID) [PMID 34428256]; BAP1 (BioGRID) [PMID 35446349]; BOD1L1 (IntAct/BioGRID) [PMID 26496610]; BRD4 (BioGRID) [PMID 32416067]; BSG (BioGRID) [PMID 34709727].
PRDX5 interacts with C15orf48 (BioGRID) [PMID 31536960]; CAT (BioGRID) [PMID 26344197]; CBL (BioGRID) [PMID 36470425]; CCDC90B (IntAct/BioGRID/HPRD) [PMID 16169070]; CCND1 (BioGRID) [PMID 21654808]; CCNF (BioGRID) [PMID 36114006]; CDKN2D (IntAct/BioGRID) [PMID 32296183]; CFL1 (BioGRID) [PMID 26344197, 31536960]; CFL2 (BioGRID) [PMID 31536960]; CFTR (IntAct) [PMID 36012204]; CHMP4C (BioGRID) [PMID 31586073]; CLK1 (BioGRID) [PMID 26167880]; COX17 (BioGRID) [PMID 31536960]; CTNNB1 (BioGRID) [PMID 27684187]; CTSB (BioGRID) [PMID 31536960]; DCAF10 (BioGRID) [PMID 33961781]; DET1 (BioGRID) [PMID 37689310]; DSTN (BioGRID) [PMID 26344197]; DTX3 (BioGRID) [PMID 33403043]; DUSP13A (BioGRID) [PMID 27432908]; DUSP13B (BioGRID) [PMID 27432908]; DUSP19 (BioGRID) [PMID 27432908]; DUSP2 (BioGRID) [PMID 27432908]; DUSP4 (BioGRID) [PMID 27432908]; DUT (BioGRID) [PMID 26344197].
PRDX5 interacts with EFTUD2 (BioGRID) [PMID 28515276]; EHMT1 (BioGRID) [PMID 35831314]; ENO1 (BioGRID) [PMID 31536960]; ERBB2 (IntAct/BioGRID) [PMID 31980649]; ERBB3 (IntAct/BioGRID) [PMID 31980649]; ERBB4 (IntAct/BioGRID) [PMID 31980649]; ESR1 (IntAct/BioGRID) [PMID 31527615]; FAHD2A (BioGRID) [PMID 31536960]; FAM136A (BioGRID) [PMID 31536960]; FBXW7 (BioGRID) [PMID 36159747]; FERMT3 (IntAct/BioGRID) [PMID 26496610]; FUBP1 (BioGRID) [PMID 26344197]; FXN (BioGRID) [PMID 31536960]; GABARAPL2 (BioGRID) [PMID 31536960]; GAPDH (BioGRID) [PMID 26344197]; GATD3 (BioGRID) [PMID 31536960]; GIMAP8 (BioGRID) [PMID 31536960]; GINS4 (BioGRID) [PMID 22939629]; GLRX5 (BioGRID) [PMID 31536960]; GOT2 (BioGRID) [PMID 31536960]; GPC1 (BioGRID) [PMID 27576135]; GUK1 (BioGRID) [PMID 31536960]; HINT1 (BioGRID) [PMID 26344197, 31536960]; HNF4A (BIND) [PMID 14988562]; HSCB (IntAct/BioGRID) [PMID 28380382].
PRDX5 interacts with ICAM1 (BioGRID) [PMID 31536960]; IFT27 (BioGRID) [PMID 22939629]; IGBP1 (BioGRID) [PMID 22939629]; IKBKE (IntAct) [PMID 17353931]; KHSRP (BioGRID) [PMID 26344197]; KIF14 (BioGRID) [PMID 31586073]; KIF23 (BioGRID) [PMID 31586073]; LDHA (BioGRID) [PMID 26344197]; LDHB (BioGRID) [PMID 26344197]; LGALS3 (BioGRID) [PMID 31536960]; LIN54 (IntAct) [PMID 17531812]; MAGEA1 (IntAct/BioGRID) [PMID 26496610]; MAP1B (BioGRID) [PMID 35777956]; MAPT (IntAct) [PMID 32812023, 35063084]; MAX (BIND) [PMID 12808131]; MDH1 (BioGRID) [PMID 22939629]; MDH2 (BioGRID) [PMID 31536960]; MPP1 (IntAct/BioGRID) [PMID 26496610]; MRPL58 (IntAct/BioGRID) [PMID 20186120]; MSRB3 (BioGRID) [PMID 31536960]; MTHFD2 (BioGRID) [PMID 31536960]; MX2 (BioGRID) [PMID 31536960]; MYC (BIND) [PMID 12808131]; MYH7 (IntAct/BioGRID) [PMID 26496610]; NEDD8 (BioGRID) [PMID 26344197].
PRDX5 interacts with NIT2 (BioGRID) [PMID 26344197]; NME1 (BioGRID) [PMID 26344197]; NME2 (BioGRID) [PMID 26344197]; NR3C1 (BioGRID) [PMID 31182584]; NUDT19 (BioGRID) [PMID 31536960]; NUFIP2 (IntAct/BioGRID) [PMID 32296183]; OTUB1 (IntAct/BioGRID) [PMID 26752685]; PARK7 (BioGRID) [PMID 22939629, 26344197, 31536960]; PCDHB15 (IntAct/BioGRID) [PMID 26496610]; PEBP1 (BioGRID) [PMID 26344197]; PEX5 (BioGRID) [PMID 20178365]; PINX1 (IntAct) [PMID 17353931]; PITRM1 (BioGRID) [PMID 31536960]; PKM (BioGRID) [PMID 31536960]; PMPCB (BioGRID) [PMID 26344197]; PPIA (BioGRID) [PMID 31536960]; PPT1 (BioGRID) [PMID 25865307, 26217791]; PRDX1 (BioGRID) [PMID 22939629, 26344197, 31536960]; PRDX2 (BioGRID) [PMID 22939629, 26344197, 31536960]; PRDX6 (BioGRID) [PMID 22939629, 26344197]; PSAP (BioGRID) [PMID 31536960]; PSRC1 (BioGRID) [PMID 22939629]; PTGR1 (BioGRID) [PMID 22939629]; PTMS (BioGRID) [PMID 22939629]; PTPN23 (BioGRID) [PMID 22939629].
PRDX5 interacts with PTRHD1 (BioGRID) [PMID 31536960]; RAB11A (BioGRID) [PMID 31536960]; RAB11FIP5 (BioGRID) [PMID 31536960]; RAB7A (BioGRID) [PMID 31536960]; RAD23B (BioGRID) [PMID 22939629]; RAF1 (BioGRID) [PMID 36244648]; RIPK2 (BioGRID) [PMID 36736316]; RPS12 (BioGRID) [PMID 22939629]; SAR1B (BioGRID) [PMID 35271311]; SCARB2 (IntAct/BioGRID) [PMID 30833792]; SCRIB (IntAct) [PMID 29144123, 30126976]; SEC24A (BioGRID) [PMID 22939629]; SHARPIN (BioGRID) [PMID 28775156]; SHLD3 (IntAct) [PMID 29656893]; SHOC2 (IntAct/BioGRID) [PMID 31980649]; SIRT4 (IntAct) [PMID 25525879]; SLAIN2 (IntAct/BioGRID) [PMID 26496610]; SMCP (IntAct/BioGRID) [PMID 32296183]; SOD1 (IntAct/BioGRID) [PMID 22939629, 26344197, 29128334]; SOD2 (BioGRID) [PMID 26344197, 31536960]; SPR (BioGRID) [PMID 26344197]; STAM (BioGRID) [PMID 22939629]; SUMO1 (BioGRID) [PMID 22939629]; TAF1 (BIND) [PMID 12808131]; TAGLN (IntAct) [PMID 32774160].
PRDX5 interacts with TMEM205 (BioGRID) [PMID 31536960]; TOMM40 (BioGRID) [PMID 22939629]; TRAP1 (BioGRID) [PMID 26344197]; TRIM24 (IntAct/BioGRID) [PMID 24981860]; TRIM67 (BioGRID) [PMID 36215168]; TXN (BioGRID) [PMID 31536960]; TXN2 (BioGRID) [PMID 31536960]; TXNDC12 (BioGRID) [PMID 31536960]; UBAP2 (BioGRID) [PMID 22939629]; UBE2A (BioGRID) [PMID 22939629]; UBE2B (BioGRID) [PMID 22939629]; UBE2O (BioGRID) [PMID 34921745]; VAMP2 (BioGRID) [PMID 22939629]; WWOX (BioGRID) [PMID 24550385]; YJU2 (IntAct/BioGRID) [PMID 30021884]; ZDHHC5 (IntAct) [PMID 31402609]; ZFYVE19 (BioGRID) [PMID 22939629]; ZNRD2 (BioGRID) [PMID 22939629]; ZRANB1 (BioGRID) [PMID 35944360].